telomere maintenance via base-excision repair
Homo sapiens, Gene Ontology annotations

A telomere maintenance process that occurs by base-excision repair of telomeric DNA in response to DNA damage. Telomeric sequences are particularly susceptible to oxidative DNA damage, due to their G-rich nature.

Identifier: GO:0097698
Parent terms: is a base-excision repair; is a telomere maintenance in response to DNA damage
Aspect: biological process
Evidence codes: IDA direct assay

Genes annotated directly (1):
- APEX1 (apurinic/apyrimidinic endodeoxyribonuclease 1): involved in, IDA PMID:24703901
